ZNF501 (zinc finger protein 501)
Homo sapiens, ChEA3, ARCHS4 co-expression library

Content: the 300 genes whose expression follows the factor's most closely across public RNA-seq samples

Co-expressed genes (300):
PTCD2P1, OR5AN1, ALDH7A1P1, SLC24A5, CUL1P1, OR13E1P, THADA, NOD1, CPPED1, ADAMTS20, KLHL26, UBXN7, STXBP4, LYPD5, AGO3, SAMD14, YARS2, TRMT13, ZNF181, LHFPL6, POM121L8P, PLK3, DMGDH, FER1L6, PIEZO1P2,
POM121L1P, HMOX2, KRT16P4, OSBPL5, GUSBP2, PDE6C, SMPD4P1, TRPM4, UBE2O, TTC41P, MBD6, TMEM144, DENND2B, HSD3B1, FAM161A, GRK7, NBPF1, C1QTNF9, TRPM8, TCAM1P, CRTC3, XKR5, COLEC11, SH2B3, FUT1,
ZNF80, HECTD2, LBHD1, ELOVL4, RDH16, SPACA7, CFAP69, TSEN2, SCN11A, GNPDA2, AKR7L, TSPYL4, ARHGAP22, SLC43A1, RAB3IP, NBPF11, OLA1P3, NOA1, FBXW12, TMEM182, TPTE2P2, NPAP1P2, SULT1C5P, SEPSECS, PCSK5,
ZNF785, BCAS4, OGN, NXPE3, CC2D2A, TBC1D32, COX18, CECR2, GALR1, WFDC8, DMC1, TBL2, GUCY2F, NEK5, CCDC38, SHC4, RMND5B, FBXO15, SDR9C7, SPAG16, UNC79, ZNF677, ZNF713, GTF2IP9, IGBP1P1,
AP4S1, SLC36A2, CYB5R5, LONRF1, SPTLC3, SP140L, SDHAF4, SNRPGP12, GTF2IRD2, STK31, DPY19L1P2, CSNK1G3, ASB4, MAN1C1, ANKRD45, BRWD1, LYRM4, ZNF19, ZBTB8B, MRPS6P2, GSTCD, ZNF273, EFCAB12, AFF1, FAM221A,
PABPC1L2A, ZNF585A, PRDM5, ANKRD16, ZNF329, PNPLA3, TMPRSS11BNL, GABRA6, ZNF639, ZNF807P, IL20RB, GPX6, MORN3, TMEM266, EXO5, PCDHA4, WTIP, ABHD18, ITGB3BP, POM121L7P, LRRC57, CLLU1, RO60, THAP6, CSTL1,
ALDH7A1, TSSC2, RSPRY1, WSB1, ATXN7L3, ZNF528, FAM228B, MINK1, DNM2, PPP6R3, SLC25A21, CCDC125, ZNF429, GTF2IRD1, CCDC148, SRP9, SFXN1, TMEM68, DET1, PCDHB11, SCAI, FAM181B, ASB3, U2AF2, AKT1,
UPF1, CXADR, MLLT11, BTF3L4, CAPNS1, OTUD6A, ANKRD42, PSMD10P2, SUPT6H, POU5F2, GLB1L3, SLC28A3, TUBA1A, MOGS, LARGE1, INPPL1, PCNX3, PLA2G2C, ADI1, AQP6, DNAJC17, AK9, PRKCSH, TAOK2, CEP162,
ORC4, MGAT4B, ZNF90, ZNF483, ZNF566, GSTT4, TMEM259, SCLY, TSLIG3C, ZNF506, PPP6R1, HTRA4, CA5B, LRRD1, CLRN1, CIC, GNB2, FNBP1L, IDE, MGAT4C, RAB1B, NUCB1, PPP1R9B, RNF223, HDGF,
ILKAP, ARSK, HNRNPUL1, ZNF138, ATAT1, KNSTRN, ZFP82, NACC1, UNC80, PRR19, TEX35, FBRS, DNAJC5, FAM120A, MAP1LC3C, HNRNPL, BAG6, CENPB, ARF3, KLHL7, CSNK1G2, TRIM65, DAND5, GRINA, SSBP2,
SNRNP70, SEC14L6, ZFP42, PCDHA10, ZNF471, RAB35, SZRD1, MTBP, PLA2G4C, CATSPER2, TLN1, DPY19L3, SLC35G2, CMSS1, HRH4, CLN5, RAB5C, ERGIC1, KHDC1, RAB2B, EIF4G1, PRKACA, ANGPT4, ZNF793, ZBTB7B,
PPP1R12C, SART1, SOX11, ZNF470, CLUH, NOP9, HDAC2, SLC27A5, CDC42BPB, ZNF430, RASSF9, MYH9, SBF1, RCN2, NOS2P3, PRRC2A, GPR157, CHMP4B, TLE5, CDC20B, SEC16A, INF2, DCDC2, SLC25A16, RPS6KA4
